# tRNA (guanine(46)-N7)-methyltransferase activity

Organism: Rattus norvegicus
Source: Gene Ontology annotations
Aspect: molecular function
Evidence codes: IBA biological aspect of ancestor; IEA electronic annotation; ISO sequence orthology

Catalysis of the reaction: guanosine46 in tRNA + S-adenosyl-L-methionine = N7-methylguanosine46 in tRNA + S-adenosyl-L-homocysteine.

Genes annotated directly (1):
- Mettl1 (methyltransferase 1, tRNA methylguanosine): enables, IEA; IBA; ISO

Identifier: GO:0008176
Synonyms: tRNA (guanine(46)-N7-)-methyltransferase activity; tRNA (guanosine(46)-N(7))-methyltransferase activity; tRNA (guanosine(46)-N7)-methyltransferase activity; tRNA (guanosine(46)-N7-)-methyltransferase activity
Parent terms: is a tRNA (guanine) methyltransferase activity
